Set: Dermatitis
Species: Homo sapiens
Database: Harmonizome dataset DISEASES Experimental Gene-Disease Association Evidence Scores 2025
Description: A skin disease characterized by itchy, erythematous, vesicular, weeping and crusting patches of skin. (Human Disease Ontology, DOID_2723)
Set type: disease
Association: gene-disease associations by integrating evidence from experimental studies
Measurement: genetic association by data aggregation from genome-wide association and other genetic association studies

Genes (206):
SPIRE2 AMACR SLC45A2 RXFP3 ADAMTS12 C1QTNF3 HLA-DQA1 LCE3E CCNI2 IL13 KIF3A RAD50 SEPTIN8 IL4 MC1R DRC4 TUBB3 DEF8 DBNDD1 TCF25 LCE5A CRCT1 CRNN HLA-DQA2 HLA-DQB2
CDK10 ZNF276 CHMP1A VPS9D1 SPATA2L SPATA33 FANCA HLA-DRB1 LRRC32 EMSY TSBP1 TNFRSF6B ARFRP1 LIME1 SLC2A4RG RTEL1 GMEB2 STMN3 ZGPAT ZBTB46 FLG GLB1 CCR4 TMPPE CRTAP
IL18R1 IL18RAP LCE3D LCE2D LCE3A LCE3B LCE3C EIF3F OR10A6 TUB NLRP10 OR10A3 BTNL2 HLA-DRA PPT2 EGFL8 FKBPL AGPAT1 TNXB AGER ATF6B PRRT1 NOTCH4 PBX2 RNF5
GPSM3 EFEMP2 KAT5 OVOL1 CFL1 FIBP AP5B1 MUS81 RNASEH2C CTSW SNX32 IL33R CCDC80 SLC35A5 ZNF365 CCDC85B HLA-B HLA-C EXOC2 DUSP22 IRF4 IL5 HERC2 OCA2 OR2Z1
ACTL9 ADAMTS10 CLEC16A SLC9A4 PRORP PPP2R3C SRP54 FAM177A1 SPG7 RAG1 COMMD9 TRAF6 PRR5L HELZ2 FLG2 ANKRD11 ZNF778 SLC9A2 SOWAHA RPTN HRNR CPNE7 DPEP1 RPL13 HLA-DRB5
UBE2Q1 IL6R TDRD10 SHE LCE2C LCE4A LCE2A LCE2B PAMR1 CD44 SLC1A2 ZNF652 KATNAL1 CD207 CLEC4F FIGLA ATP6V1B1 VAX2 PAQR8 EFHC1 TRAM2 PFDN4 CYP24A1 ATG3 SCN7A
XIRP2 B3GALT1 IKZF3 ZPBP2 PGAP3 GRB7 ERBB2 MIEN1 CYP21A2 C4A ETS1 C4B CAPSL IL7R SPEF2 UGT3A1 GRM5 NOX4 TYR HLA-DOB ANAPC1 SLC10A6 C4orf36 AFF1 ATG16L1
INPP5D FBH1 RBM17 IL15RA IL2RA BCAS1 CIART RPRD2 PRPF3 C1orf54 MRPS21 APH1A ANP32E CA14 UNC5B STX2 ADGRD1 RAN SLC6A15 TEX261 HLA-G HLA-F MOG ZFP57 IL21
CARD11 IL2 DMRTA1 UBASH3B ADO EGR2
